Organism: Mus musculus
Source: Alliance of Genome Resources disease annotations
Further genes annotated only to more specific terms: 1852
Evidence codes: IEA electronic annotation; TAS traceable author statement

Associated genes (235):
- 1600014C10Rik: implicated via orthology, IEA based on CG3740 (Dme), Nazo (Dme)
- 4930544G11Rik: implicated via orthology, IEA based on Rho1 (Dme)
- Aco2: implicated via orthology, IEA based on ACO1 (Sce)
- Afg3l1: implicated via orthology, IEA based on Afg3l2 (Dme)
- Afg3l2: implicated via orthology, IEA based on Afg3l2 (Dme)
- Agtpbp1: implicated via orthology, IEA based on AGTPBP1 (Hsa)
- Aimp1: marker via orthology, IEA based on Aimp1 (Rno)
- Aplp2: marker via orthology, IEA based on Aplp2 (Rno)
- App (amyloid beta precursor protein): implicated via orthology, IEA based on APP (Hsa)
- Ar: implicated via orthology, IEA based on AR (Hsa)
- Atat1: implicated via orthology, IEA based on mec-17 (Cel)
- Atg7: marker via orthology, IEA based on Atg7 (Rno)
- Atm: implicated via orthology, IEA based on tefu (Dme)
- Atxn1: implicated via orthology, IEA based on ATXN1 (Hsa)
- Atxn10: implicated via orthology, IEA based on ATXN10 (Hsa)
- Atxn3: implicated via orthology, IEA based on ATXN3 (Hsa)
- Atxn7: implicated via orthology, IEA based on ATXN7 (Hsa)
- Bcl11a: implicated via orthology, IEA based on Cph (Dme)
- Bcl11b: implicated via orthology, IEA based on Cph (Dme)
- Borcs8: implicated via orthology, IEA based on borcs8 (Dre)
- Bsn: implicated via orthology, IEA based on Bsn (Rno)
- C3: marker via orthology, IEA based on C3 (Rno)
- Cat: marker via orthology, IEA based on Cat (Rno)
- Cbr3: implicated via orthology, IEA based on sni (Dme)
- Ccs: implicated via orthology, IEA based on CCS1 (Sce)
- Cd40: implicated via orthology, IEA based on Cd40 (Rno)
- Cd40lg: marker via orthology, IEA based on Cd40lg (Rno)
- Cd82: implicated via orthology, IEA based on tsp-17 (Cel)
- Cdk5r1: implicated via orthology, IEA based on Cdk5α (Dme)
- Cdk5r2: implicated via orthology, IEA based on Cdk5α (Dme)
- Cdnf: implicated via orthology, IEA based on Manf (Dme)
- Cebpb: marker via orthology, IEA based on Cebpb (Rno)
- Cep89: implicated via orthology, IEA based on Cep89 (Dme)
- Clec16a: implicated, TAS (Clec16a<curt>) PMID:26987296
- Csf1r: implicated via orthology, IEA based on CSF1R (Hsa)
- Csnk1a1: implicated via orthology, IEA based on HRR25 (Sce)
- Csnk1d: implicated via orthology, IEA based on HRR25 (Sce)
- Csnk1e: implicated via orthology, IEA based on HRR25 (Sce)
- Degs1: implicated via orthology, IEA based on ifc (Dme)
- Degs1l: implicated via orthology, IEA based on ifc (Dme)
- Degs2: implicated via orthology, IEA based on ifc (Dme)
- Dnajb1 (DnaJ heat shock protein family (Hsp40) member B1): implicated via orthology, IEA based on DNAJB1 (Hsa), DnaJ-1 (Dme)
- Dnajb4: implicated via orthology, IEA based on DnaJ-1 (Dme)
- Dnajb5: implicated via orthology, IEA based on DnaJ-1 (Dme)
- Dvl1: implicated via orthology, IEA based on dsh (Dme)
- Dvl2: implicated via orthology, IEA based on dsh (Dme)
- Dvl3: implicated via orthology, IEA based on dsh (Dme)
- Dync1h1: implicated via orthology, IEA based on Dhc64C (Dme)
- Eefsec (eukaryotic elongation factor, selenocysteine-tRNA-specific): implicated via orthology, IEA based on eEFSec (Dme)
- Eif2ak2 (eukaryotic translation initiation factor 2-alpha kinase 2): implicated via orthology, IEA based on EIF2AK2 (Hsa)
- Epo: implicated via orthology, IEA based on EPO (Hsa)
- Esrp1: implicated via orthology, IEA based on sym-2 (Cel)
- Esrp2: implicated via orthology, IEA based on sym-2 (Cel)
- Ewsr1: implicated via orthology, IEA based on EWSR1 (Hsa)
- Fat4: implicated via orthology, IEA based on ft (Dme)
- Fig4: implicated via orthology, IEA based on FIG4 (Dme)
- Ftl1: implicated via orthology, IEA based on FTL (Hsa)
- Ftl2-ps: implicated via orthology, IEA based on FTL (Hsa)
- Fus: implicated via orthology, IEA based on FUS (Hsa)
- Gc: marker via orthology, IEA based on GC (Hsa)
- Gga1: implicated via orthology, IEA based on Gga (Dme)
- Gga2: implicated via orthology, IEA based on Gga (Dme)
- Gga3 (golgi associated, gamma adaptin ear containing, ARF binding protein 3): implicated via orthology, IEA based on Gga (Dme)
- Gosr1: implicated via orthology, IEA based on Gos28 (Dme)
- Got2 (glutamatic-oxaloacetic transaminase 2, mitochondrial): marker via orthology, IEA based on Got2 (Rno)
- Gria1: implicated via orthology, IEA based on glr-1 (Cel)
- Gria2: implicated via orthology, IEA based on glr-1 (Cel)
- Gria3: implicated via orthology, IEA based on glr-1 (Cel)
- Gria4: implicated via orthology, IEA based on glr-1 (Cel)
- Grik2: implicated via orthology, IEA based on glr-1 (Cel)
- Grik3: implicated via orthology, IEA based on glr-1 (Cel)
- Grin1: implicated via orthology, IEA based on nmr-1 (Cel)
- Gsk3a: implicated via orthology, IEA based on sgg (Dme)
- Gsk3b: implicated via orthology, IEA based on sgg (Dme)
- Hnrnpa1: implicated via orthology, IEA based on Hrb98DE (Dme)
- Hnrnpa2b1: implicated via orthology, IEA based on Hrb98DE (Dme)
- Hnrnpa3: implicated via orthology, IEA based on Hrb98DE (Dme)
- Hpdl (4-hydroxyphenylpyruvate dioxygenase-like): implicated, TAS (Hpdl<em1Jgg>) PMID:33188300
- Hsf1: implicated via orthology, IEA based on hsf-1 (Cel)
- Hsf2: implicated via orthology, IEA based on hsf-1 (Cel)
- Hsf4: implicated via orthology, IEA based on hsf-1 (Cel)
- Hspa4: implicated via orthology, IEA based on Hsp110 (Dme)
- Hspa4l: implicated via orthology, IEA based on HSPA4L (Hsa), Hsp110 (Dme)
- Hspb9: implicated via orthology, IEA based on hsp-16.1 (Cel)
- Hsph1 (heat shock 105kDa/110kDa protein 1): implicated via orthology, IEA based on Hsp110 (Dme)
- Htt: implicated via orthology, IEA based on HTT (Hsa), htt (Dme)
- Ireb2: implicated via orthology, IEA based on IREB2 (Hsa)
- Kif5a: implicated via orthology, IEA based on Khc (Dme)
- Kif5b: implicated via orthology, IEA based on Khc (Dme)
- Kif5c: implicated via orthology, IEA based on Khc (Dme)
- Lats1: implicated via orthology, IEA based on wts (Dme)
- Lats2: implicated via orthology, IEA based on wts (Dme)
- Letm1: implicated via orthology, IEA based on LETM1 (Hsa)
- Lrrk2: implicated via orthology, IEA based on Lrrk2 (Rno)
- Manf: implicated via orthology, IEA based on Manf (Dme)
- Mapt (microtubule-associated protein tau): implicated via orthology, IEA based on MAPT (Hsa), tau (Dme)
- Mark1: implicated via orthology, IEA based on par-1 (Dme)
- Mark2: implicated via orthology, IEA based on par-1 (Dme)
- Mark3 (MAP/microtubule affinity regulating kinase 3): implicated via orthology, IEA based on par-1 (Dme)
- Mark4: implicated via orthology, IEA based on par-1 (Dme)
- Mars2: implicated via orthology, IEA based on MetRS-m (Dme)
- Mcoln1: implicated via orthology, IEA based on Trpml (Dme)
- Mcoln2: implicated via orthology, IEA based on Trpml (Dme)
- Mcoln3: implicated via orthology, IEA based on Trpml (Dme)
- Mef2a: implicated via orthology, IEA based on Mef2 (Dme)
- Mef2b: implicated via orthology, IEA based on Mef2 (Dme)
- Mef2c (myocyte enhancer factor 2C): implicated via orthology, IEA based on Mef2 (Dme)
- Mef2d: implicated via orthology, IEA based on Mef2 (Dme)
- Megf10: implicated via orthology, IEA based on drpr (Dme)
- Megf11: implicated via orthology, IEA based on drpr (Dme)
- Micu1: implicated via orthology, IEA based on micu-1 (Cel)
- Mme: implicated via orthology, IEA based on MME (Hsa)
- Mtmr10: implicated via orthology, IEA based on mtm-10 (Cel)
- Mtmr11: implicated via orthology, IEA based on mtm-10 (Cel)
- Mtmr12: implicated via orthology, IEA based on mtm-10 (Cel)
- Myc: implicated via orthology, IEA based on Myc (Dme)
- Mycn: implicated via orthology, IEA based on Myc (Dme)
- Mycs: implicated via orthology, IEA based on Myc (Dme)
- Mylip: implicated via orthology, IEA based on dnr1 (Dme)
- Nfkb1: implicated via orthology, IEA based on Rel (Dme)
- Nfkb2: implicated via orthology, IEA based on Rel (Dme)
- Nhlrc2: implicated via orthology, IEA based on NHLRC2 (Hsa)
- Nmnat1: implicated via orthology, IEA based on Nmnat (Dme)
- Nmnat3: implicated via orthology, IEA based on Nmnat (Dme)
- Notch1: implicated via orthology, IEA based on N (Dme)
- Notch2: implicated via orthology, IEA based on N (Dme)
- Notch3: implicated via orthology, IEA based on N (Dme)
- Nploc4: implicated via orthology, IEA based on Npl4 (Dme)
- Nqo1: marker via orthology, IEA based on Nqo1 (Rno)
- Nrdc: implicated via orthology, IEA based on Nrd1 (Dme)
- Nup50: implicated via orthology, IEA based on Nup50 (Dme)
- Nup50l: implicated via orthology, IEA based on Nup50 (Dme)
- Pacsin1: implicated via orthology, IEA based on sdpn-1 (Cel)
- Pacsin2: implicated via orthology, IEA based on sdpn-1 (Cel)
- Pacsin3: implicated via orthology, IEA based on sdpn-1 (Cel)
- Pear1: implicated via orthology, IEA based on drpr (Dme)
- Pik3cb (phosphatidylinositol-4,5-bisphosphate 3-kinase catalytic subunit beta): implicated via orthology, IEA based on Pi3K92E (Dme)
- Pik3cd: implicated via orthology, IEA based on Pi3K92E (Dme)
- Pla2g6: implicated via orthology, IEA based on iPLA2-VIA (Dme)
- Pnpla6: implicated via orthology, IEA based on sws (Dme)
- Pnpla7: implicated via orthology, IEA based on sws (Dme)
- Pon3: implicated via orthology, IEA based on poml-1 (Cel)
- Ppcs (phosphopantothenoylcysteine synthetase): implicated via orthology, IEA based on Ppcs (Dme)
- Prkag1: implicated via orthology, IEA based on SNF4Aγ (Dme)
- Prkag2: implicated via orthology, IEA based on SNF4Aγ (Dme)
- Prkag3: implicated via orthology, IEA based on SNF4Aγ (Dme)
- Prkca: implicated via orthology, IEA based on pkc-2 (Cel)
- Prkcb: implicated via orthology, IEA based on pkc-2 (Cel)
- Prkcg (protein kinase C, gamma): implicated via orthology, IEA based on pkc-2 (Cel)
- Psen1: implicated via orthology, IEA based on Psn (Dme)
- Psen2: implicated via orthology, IEA based on Psn (Dme)
- Psma3: implicated via orthology, IEA based on Prosα7 (Dme)
- Psma5: implicated via orthology, IEA based on Prosα5 (Dme)
- Psmb1: implicated via orthology, IEA based on Prosβ6 (Dme)
- Psmb11 (proteasome (prosome, macropain) subunit, beta type, 11): implicated via orthology, IEA based on Prosβ5 (Dme)
- Psmb5: implicated via orthology, IEA based on Prosβ5 (Dme)
- Psmb8: implicated via orthology, IEA based on Prosβ5 (Dme)
- Psmc1: implicated via orthology, IEA based on Rpt2 (Dme)
- Psmc4: implicated via orthology, IEA based on Rpt3 (Dme)
- Psmd2: implicated via orthology, IEA based on Rpn1 (Dme)
- Psmd6: implicated via orthology, IEA based on Rpn7 (Dme)
- Psmd7: implicated via orthology, IEA based on Rpn8 (Dme)
- Ptch1: implicated via orthology, IEA based on ptc (Dme)
- Ptch2: implicated via orthology, IEA based on ptc (Dme)
- Rasa1: implicated via orthology, IEA based on vap (Dme)
- Rhoa: implicated via orthology, IEA based on Rho1 (Dme)
- Rhob: implicated via orthology, IEA based on Rho1 (Dme)
- Rhoc: implicated via orthology, IEA based on Rho1 (Dme)
- Rhot1: implicated via orthology, IEA based on Miro (Dme)
- Rhot2: implicated via orthology, IEA based on Miro (Dme)
- Rnf41: implicated via orthology, IEA based on elgi (Dme)
- Sarm1: implicated via orthology, IEA based on Sarm (Dme)
- Scnn1a: implicated via orthology, IEA based on deg-1 (Cel), mec-4 (Cel)
- Scnn1b: implicated via orthology, IEA based on deg-1 (Cel), mec-4 (Cel)
- Scnn1g: implicated via orthology, IEA based on deg-1 (Cel), mec-4 (Cel)
- Sco1: implicated via orthology, IEA based on Scox (Dme)
- Sco2: implicated via orthology, IEA based on Scox (Dme)
- Sdha: implicated via orthology, IEA based on SDH1 (Sce)
- Septin1: implicated via orthology, IEA based on Septin4 (Dme)
- Septin4: implicated via orthology, IEA based on Septin4 (Dme)
- Septin5 (septin 5): implicated via orthology, IEA based on Septin4 (Dme)
- Serf1: implicated via orthology, IEA based on YDL085C-A (Sce)
- Serf2 (small EDRK-rich factor 2): implicated via orthology, IEA based on YDL085C-A (Sce)
- Skp1: implicated via orthology, IEA based on SkpA (Dme)
- Slc17a6: implicated via orthology, IEA based on VGlut1 (Dme)
- Slc17a7: implicated via orthology, IEA based on VGlut1 (Dme)
- Slc17a8: implicated via orthology, IEA based on VGlut1 (Dme)
- Slc1a1: implicated via orthology, IEA based on Eaat1 (Dme)
- Slc1a2: implicated via orthology, IEA based on glt-3 (Cel)
- Slc1a3: implicated via orthology, IEA based on Eaat1 (Dme)
- Slc1a4: implicated via orthology, IEA based on Eaat1 (Dme)
- Slc1a5: implicated via orthology, IEA based on Eaat1 (Dme)
- Slc1a6: implicated via orthology, IEA based on Eaat1 (Dme)
- Slc1a7: implicated via orthology, IEA based on Eaat1 (Dme)
- Slc25a39: implicated via orthology, IEA based on Shawn (Dme)
- Slc25a40: implicated via orthology, IEA based on Shawn (Dme)
- Slc25a42: implicated via orthology, IEA based on SLC25A42 (Hsa)
- Slc5a6: implicated via orthology, IEA based on SLC5A6 (Hsa)
- Snca: implicated via orthology, IEA based on SNCA (Hsa)
- Stk3: implicated via orthology, IEA based on hpo (Dme)
- Stk4: implicated via orthology, IEA based on hpo (Dme)
- Tardbp: implicated via orthology, IEA based on TARDBP (Hsa), TBPH (Dme)
- Tbc1d24: implicated via orthology, IEA based on sky (Dme)
- Tbp: implicated via orthology, IEA based on Tbp (Dme)
- Tbpl2: implicated via orthology, IEA based on Tbp (Dme)
- Tmem150a: implicated via orthology, IEA based on W03A5.2 (Cel)
- Tmem150b: implicated via orthology, IEA based on W03A5.2 (Cel)
- Tmem150c: implicated via orthology, IEA based on W03A5.2 (Cel)
- Tollip: implicated via orthology, IEA based on CUE5 (Sce)
- Tomm40: implicated via orthology, IEA based on Tom40 (Dme)
- Tomm40l (translocase of outer mitochondrial membrane 40-like): implicated via orthology, IEA based on Tom40 (Dme)
- Tpi1: implicated via orthology, IEA based on Tpi (Dme)
- Trabd: implicated via orthology, IEA based on Trabd (Dme)
- Trak1: implicated via orthology, IEA based on milt (Dme)
- Trak2: implicated via orthology, IEA based on milt (Dme)
- Trpc1: implicated via orthology, IEA based on trp (Dme)
- Trpc4: implicated via orthology, IEA based on trp (Dme)
- Trpc5: implicated via orthology, IEA based on trp (Dme)
- Tspan7: implicated via orthology, IEA based on tsp-17 (Cel)
- Ubqln1: implicated via orthology, IEA based on UBQLN1 (Hsa), Ubqn (Dme)
- Ubqln2: implicated via orthology, IEA based on Ubqn (Dme)
- Ubqln4: implicated via orthology, IEA based on Ubqn (Dme)
- Ubr1: implicated via orthology, IEA based on UBR1 (Sce)
- Ubr2: implicated via orthology, IEA based on UBR1 (Sce)
- Ufd1: implicated via orthology, IEA based on Ufd1 (Dme)
- Vapa: implicated via orthology, IEA based on Vap33 (Dme)
- Vapb: implicated via orthology, IEA based on Vap33 (Dme)
- Vcp: implicated via orthology, IEA based on TER94 (Dme)
- Vdac1: implicated via orthology, IEA based on porin (Dme)
- Vdac2: implicated via orthology, IEA based on porin (Dme)
- Vdac3: implicated via orthology, IEA based on porin (Dme)
- Wwtr1: implicated via orthology, IEA based on yki (Dme)
- Yap1: implicated via orthology, IEA based on yki (Dme)
- Ybx1: implicated via orthology, IEA based on cey-2 (Cel), cey-3 (Cel)
- Ybx2: implicated via orthology, IEA based on cey-2 (Cel), cey-3 (Cel)

Disease: neurodegenerative disease
A central nervous system disease that results in the progressive deterioration of function or structure of neurons.
Identifier: DOID:1289
Synonyms: central nervous system degenerative diseases; degenerative disease; Degenerative Neurologic Disease; degenerative neurologic diseases; Degenerative Neurologic Disorder; degenerative neurologic disorders
Parent terms: is a central nervous system disease; is a nervous system disease
Child terms with annotated genes: aceruloplasminemia (1); synucleinopathy (372); hereditary ataxia (196); pontocerebellar hypoplasia (28); stress-induced childhood-onset neurodegeneration with variable ataxia and seizures (2); childhood-onset neurodegeneration with brain atrophy (1); early-childhood-onset neurodegeneration with retinitis pigmentosa, sensorineural hearing loss, and demyelinating peripheral neuropathy (1); X-linked female-restricted neurodegenerative disorder with Parkinsonism and cognitive impairment (1); PEHO syndrome (2); neuronal intranuclear inclusion disease (1); neurodevelopmental disorder with regression, abnormal movements, loss of speech, and seizures (3); neurodegeneration with ataxia, dystonia, and gaze palsy, childhood-onset (1); agenesis of the corpus callosum with peripheral neuropathy (1); Huntington's disease-like 2 (1); neurodegeneration with brain iron accumulation (24); secondary Parkinson disease (1); olivopontocerebellar atrophy (10); motor neuron disease (207); demyelinating disease (207); multiple system atrophy (23); prion disease (29); tauopathy (475); Nervous System Heredodegenerative Disorders (926); Nervous System Paraneoplastic Syndromes (23); TDP-43 Proteinopathies (176); primary cerebellar degeneration (204); eye degenerative disease (354)
